# phospho-N-acetylmuramoyl-pentapeptide-transferase activity

Organism: Escherichia coli K-12
Source: Gene Ontology annotations
Aspect: molecular function
Evidence codes: IBA biological aspect of ancestor; IDA direct assay; IEA electronic annotation

Catalysis of the reaction: di-trans,octa-cis-undecaprenyl phosphate + UDP-N-acetyl-alpha-D-muramoyl-L-alanyl-gamma-D-glutamyl-L-lysyl-D-alanyl-D-alanine = Mur2Ac(oyl-L-Ala-gamma-D-Glu-L-Lys-D-Ala-D-Ala)-di-trans,octa-cis-undecaprenyl diphosphate + UMP.

Genes annotated directly (2):
- mraY (phospho-N-acetylmuramoyl-pentapeptide-transferase): enables, IDA PMID:1846850; IDA PMID:215212; IEA; IBA
- wecA (UDP-N-acetylglucosamine--undecaprenyl-phosphate N-acetylglucosaminephosphotransferase): enables, IDA PMID:18723618

Identifier: GO:0008963
Parent terms: is a phosphotransferase activity, for other substituted phosphate groups
